microRNA set: NONHSAG015513
Species: Homo sapiens
Database: miEAA, NPInter precursor

microRNAs (2):
hsa-mir-30c-1, hsa-mir-411
